# AACCGUU

Organism: Rattus norvegicus
Source: miEAA, miRBase Seed family mature

microRNAs (1):
- rno-miR-451-5p
